Organism: Mus musculus
Source: MSigDB 2026.2.Mm, Mammalian Phenotype Ontology

Members (7):
- Cacna1a (calcium channel, voltage-dependent, P/Q type, alpha 1A subunit)
- Mmut (methylmalonyl-Coenzyme A mutase)
- Slc6a18 (solute carrier family 6 (neurotransmitter transporter), member 18)
- Slc25a32 (solute carrier family 25, member 32)
- Ndufs4 (NADH:ubiquinone oxidoreductase core subunit S4)
- Slc6a19 (solute carrier family 6 (neurotransmitter transporter), member 19)
- Gldc (glycine decarboxylase)

Gene set: MP_INCREASED_GLYCINE_LEVEL
increase in the amount of glycine, the simplest (and the only achiral) proteinogenic amino acid that has a single hydrogen atom as its side chain
Exact source: MP:0030658
